Organism: Bos taurus
Source: Gene Ontology annotations
Aspect: cellular component
Evidence codes: IBA biological aspect of ancestor; IDA direct assay; IEA electronic annotation

Genes annotated directly (2):
- TNNC1: part of, IDA PMID:2933134; IBA
- TNNI3: part of, IDA PMID:2933134; IEA

GO term: cardiac Troponin complex
A complex of accessory proteins (cardiac troponin T, cardiac troponin I and cardiac troponin C) found associated with actin in cardiac muscle thin filaments; involved in calcium regulation important for muscle contraction.
Identifier: GO:1990584
Parent terms: is a troponin complex
